# apical junction complex

Organism: Drosophila melanogaster
Source: FlyBase phenotype annotations (phenotypic class, or the anatomical structure affected)

Genes whose perturbation gives this phenotype (1):
- ssh (slingshot): ssh<1-11> (somatic clone) PMID:16169194
